Watson syndrome
Mus musculus, Alliance of Genome Resources disease annotations

A RASopathy characterized by pulmonic stenosis, cafe-au-lait macules, decreased intellectual ability, and short stature that has material basis in heterozygous mutation in the NF1 gene on chromosome 17q11.2.

Identifier: DOID:0070483
Synonyms: cafe-au-lait macules with pulmonary stenosis; cafe-au-lait spots with pulmonic stenosis; WTSN
Parent terms: is a autosomal dominant disease; is a RASopathy; is a pulmonary valve stenosis; is a Cafe-au-Lait Spots; is a Dwarfism
Evidence codes: IEA electronic annotation

Associated genes (1):
- Nf1 (neurofibromin 1): implicated via orthology, IEA based on NF1 (Hsa)
